NADPH oxidase 4 (NOX4)
Therapeutic Target Database, clinical trial target

Gene: NOX4
Synonyms: Renal NAD(P)Hoxidase; Renal NAD(P)H-oxidase; RENOX; Kidney superoxideproducing NADPH oxidase; Kidney superoxide-producing NADPH oxidase; Kidney oxidase1; Kidney oxidase-1; KOX1; KOX-1
Class: NADH/NADPH oxidoreductase
EC number: EC 1.6.3.-
Function: Regulates signaling cascades probably through phosphatases inhibition. May function as an oxygen sensor regulating the KCNK3/TASK-1 potassium channel and HIF1A activity. May regulate insulin signaling cascade. May play a role in apoptosis, bone resorption and lipolysaccharide-mediated activation of NFKB. May produce superoxide in the nucleus and play a role in regulating gene expression upon cell stimulation. Isoform 3 is not functional. Isoform 5 and isoform 6 display reduced activity. Constitutive NADPH oxidase which generates superoxide intracellularly upon formation of a complex with CYBA/p22phox.

Drugs by highest clinical status
Phase 2: GKT-137831 (modulator)
